SOX8 (SRY-box transcription factor 8)
Homo sapiens, ChEA3 tissue library, cervix

Content: genes co-expressed with the factor in samples of this tissue

Co-expressed genes (300):
CA8, RAB39B, NALF2, TMEM179, OTOL1, SOX2, TP53TG3F, KAAG1, BEND4, RGS4, AC133551.1, LIN28B, ENTREP2, RNASEH1P1, HMGB3P18, GRID2, USP44, AC092013.1, RP11-510P12.1, DCDC2, SPMIP2, CBLN1, KLHDC8A, RP11-404K5.1, GABRD,
MAGEA4, OR8A1, MKNK2P1, NF1P8, SYT3, CAMKV, KIF5A, DASS-161H22.6, KCNH2, RP11-191H23.1, AC243734.1, HMX1, RP11-47A17.2, MMRN1, SEMA3D, RP11-129H15.1, GS1-600G8.4, KIF1A, RP5-1033K19.2, GATA4, ISYNA1, TP53TG3C, TMEM88, RP11-364B14.3, HOXD1,
RP5-961K14.1, HSPA1B, KISS1R, NF1P10, TBC1D3P1, SLC8A2, CLUHP4, MED15P8, CCT7P2, SPRY1, NR5A2, MRPS36P5, DEFB134, TMEM183AP1, ZSCAN1, NLRP4, RP11-536C10.17, PALM3, GLDC, ZNF280A, IGHV2OR16-5, CACNG7, NKAIN1P1, CUX2, PPP1R1A,
TP53TG3GP, OLIG2, TOX, ATXN3L, CARD18, TUBB2B, EFNB3, RP11-15H7.2, LRRC53, DRD5P2, CDRT15P10, SNCB, CES5AP1, PRRT4, RP11-165D20.1, ZNF705D, CYP1D1P, PPM1E, CTNNA3, XXBAC-BPG32J3.22, PIANP, SRXN1, TINAG, CH17-13I23.1, DUX4L19,
KIF5C, CACNA2D2, PCSK1N, PAX2, TUBB4A, RP11-432M8.17, RP11-436H11.1, HCRTR2, GPC4, ELOCP18, SUMO1P1, CLUHP5, GPC3, MAGEA10, UBC, CCDC63, RP11-81H14.4, GAP43, NPPC, DNAJB1, ACTG1P22, TP53TG3B, AC104073.1, LDHBP3, SYN1,
MLLT10P2, SCG2, C2orf69P1, MEIOB, ADGRG6, RP11-763B22.7, RP11-261B23.1, MYOZ2, ZNF705G, GJA3, REEP2, KCNQ2, PRR36, RPE65, SP3P, HTR6, TGIF2LX, NMS, TATDN2P3, CH507-236L23.2, CH507-338C24.2, ZNF705CP, SCAMP5, RP11-178C3.8, TRIM48,
MAB21L2, SEMA3E, FAM90A7, NF1P7, CTD-2319I12.9, MAGEA5P, IGLON5, RP11-746M1.2, UCHL1, DSCR4, HBQ1, ANKRD1, ERHP2, PM20D1, HMOX1, MAGEA2, LINGO1, NKX2-5, GNAT3, PHF21B, PARP1P2, CDH18, ERBB4, DPP3P2, CT476828.21,
CT476828.5, TRIML1, PNMA8A, ADGRB1, NID1, RP1-186E20.1, APBB2, RNASEH1P2, ZNF849P, CRMP1, RNF128, FBLL1, RP11-673C5.1, MAGEC1, PHLPP1, PANX3, GNAQP1, UQCRFS1P3, AC009477.7, SLC32A1, DRD5, LRRC3B, CNN2, CYP26A1, NEBL,
AC136612.1, VAX1, MRPL9P1, PAX3, NKAIN1, MAP3K14, SOSTDC1, KCNC3, PDZD4, CFAP77, C2orf72, CLIC4P3, GTSF1, PDE4DIPP1, SOCS5P5, ACTL6B, OTX2, RP11-536C10.20, SCGB3A2, COL11A1, HHIP, NR2E1, LRRTM1, RAPGEF2, COL26A1,
RP11-1134I14.4, MLIP, RARRES2P6, CEND1, CNGA4, LY6H, PALD1, DIRAS1, KCNC1, MGARP, RP11-257I8.1, AC079987.2, ADAM2, ARL4A, BTG4, TUBB3, DPYSL5, MGAT3, OLFM3, VAX2, HSPA1A, FGFR3P5, DDX11L16, NMBR, ATP5PBP7,
ZFHX2, POM121L2, SLC25A5P7, GP1BB, BARX2, UGT2B27P, CHRNA4, CCDC140, ERICH5, FOXG1, RP11-554D14.2, OR8Q1P, OR2H2, BOLA2P3, LY6G6F, DLGAP3, NCOR1P3, TCF15, FAM169A, RSPH14, SLIT2, CCDC92B, ZFP69B, RP11-432M8.12, MED12L,
RAB6B, OR2H5P, CT476828.20, NUDT11, CITED1, ATP1A3, CIB2, AF146191.6, KLF14, ZFHX4, EMID1, FERD3L, TDRP, VPS37D, FTLP13, SMIM17, IGFBP2, MAGEA9B, GJA1, RP11-554D14.4, RP11-655G22.2, CELF2, HSP90AA1, FOXO1B, GAGE10
